Nitratidesulfovibrio vulgaris str. Hildenborough: curated Gene Ontology annotations
Source: UniProt-GOA
Evidence codes: EXP inferred from experiment; IDA direct assay; IPI physical interaction; ISS sequence or structural similarity; TAS traceable author statement

5'-deoxyadenosine deaminase activity (molecular function, GO:0090613)
- mtaD (5-methylthioadenosine/S-adenosylhomocysteine deaminase): enables, IDA PMID:23968233

cobalt ion binding (molecular function, GO:0050897)
- cbiKp (Sirohydrochlorin cobaltochelatase CbiKP): enables, IDA PMID:21173279

formate dehydrogenase (cytochrome-c-553) activity (molecular function, GO:0047111)
- fdnG-3 (Formate dehydrogenase 2 subunit alpha (cytochrome c-553)): enables, IDA PMID:8566699; enables, EXP PMID:21498650

glycerol kinase activity (molecular function, GO:0004370)
- glpK (Glycerol kinase): enables, ISS

heme binding (molecular function, GO:0020037)
- cbiKp: enables, IDA PMID:18457416; enables, IDA PMID:21173279

identical protein binding (molecular function, GO:0042802)
- DVU_1160 (Urea transporter DVU1160): enables, IPI with UniProtKB:Q72CX3 PMID:19865084

iron ion binding (molecular function, GO:0005506)
- rbr (Rubrerythrin): enables, IDA PMID:8646540

nitrite reductase (cytochrome, ammonia-forming) activity (molecular function, GO:0042279)
- nrfA (Cytochrome c nitrite reductase subunit NrfA): enables, EXP PMID:18597779; enables, EXP PMID:17139260; enables, EXP PMID:25534748

protein binding (molecular function, GO:0005515)
- DVU_1368 (Rhodanese domain-containing protein): enables, IPI with UniProtKB:Q72B50 PMID:26873250
- gatB (Aspartyl/glutamyl-tRNA(Asn/Gln) amidotransferase subunit B): enables, IPI with UniProtKB:Q72DX1 PMID:26873250; enables, IPI with UniProtKB:Q72DX1 PMID:27099342
- trpA (Tryptophan synthase alpha chain): enables, IPI with UniProtKB:Q72EU8 PMID:26873250; enables, IPI with UniProtKB:Q72EU8 PMID:27099342
- hup-1 (Integration host factor subunit alpha): enables, IPI with UniProtKB:Q72AX6 PMID:26873250
- DVU_3176 (UDP-glucose/GDP-mannose dehydrogenase C-terminal domain-containing protein): enables, IPI with UniProtKB:Q728Y1 PMID:26873250
- hisC (Histidinol-phosphate aminotransferase): enables, IPI with UniProtKB:Q72BI4 PMID:26873250
- gatA (Glutamyl-tRNA(Gln) amidotransferase subunit A): enables, IPI with UniProtKB:Q72AV5 PMID:26873250; enables, IPI with UniProtKB:Q72AV5 PMID:27099342
- tsaD (tRNA N6-adenosine threonylcarbamoyltransferase): enables, IPI with UniProtKB:Q72DR5 PMID:26873250; enables, IPI with UniProtKB:Q72DR5 PMID:27099342
- guaB (Inosine-5'-monophosphate dehydrogenase): enables, IPI with UniProtKB:Q726T1 PMID:26873250; enables, IPI with UniProtKB:Q72D47 PMID:26873250
- DVU_1893 (endopeptidase La): enables, IPI with UniProtKB:Q72BR3 PMID:26873250
- pdxJ (Pyridoxine 5'-phosphate synthase): enables, IPI with UniProtKB:Q72AS4 PMID:26873250
- DVU_2401 (4Fe-4S ferredoxin-type domain-containing protein): enables, IPI with UniProtKB:Q729F1 PMID:26873250; enables, IPI with UniProtKB:Q729F1 PMID:27099342
- pheT (Phenylalanine--tRNA ligase beta subunit): enables, IPI with UniProtKB:Q728R9 PMID:26873250; enables, IPI with UniProtKB:Q728R9 PMID:27099342
- DVU_0771 (Molybdenum-pterin binding domain protein/site-specific recombinase, phage integrase family): enables, IPI with UniProtKB:Q72DQ3 PMID:26873250
- DVU_2973 (Integration host factor, beta subunit): enables, IPI with UniProtKB:Q72E96 PMID:26873250
- fabF (3-oxoacyl-[acyl-carrier-protein] synthase 2): enables, IPI with UniProtKB:Q72CS8 PMID:26873250
- ugd (UDP-glucose 6-dehydrogenase): enables, IPI with UniProtKB:Q72B12 PMID:26873250
- hysA (Periplasmic [NiFe] hydrogenase large subunit): enables, IPI with UniProtKB:Q72AS4 PMID:20026074; enables, IPI with UniProtKB:Q72C12 PMID:26873250; enables, IPI with UniProtKB:Q72AS4 PMID:27099342
- DVU_1951 (Indolepyruvate oxidoreductase subunit IorA): enables, IPI with UniProtKB:Q72AP2 PMID:26873250; enables, IPI with UniProtKB:Q72AP2 PMID:27099342
- porA (Pyruvate ferredoxin oxidoreductase, alpha subunit): enables, IPI with UniProtKB:Q72BR4 PMID:26873250; enables, IPI with UniProtKB:Q72BR4 PMID:27099342
- hemL (Glutamate-1-semialdehyde 2,1-aminomutase): enables, IPI with UniProtKB:Q72FZ5 PMID:26873250
- DVU_2471 (4Fe-4S ferredoxin-type domain-containing protein): enables, IPI with UniProtKB:Q725J7 PMID:26873250
- rpoD (RNA polymerase sigma factor SigA): enables, IPI with UniProtKB:Q72CB5 PMID:26873250
- hisH (Imidazole glycerol phosphate synthase subunit HisH): enables, IPI with UniProtKB:P62450 PMID:26873250; enables, IPI with UniProtKB:P62450 PMID:27099342
- DVU_2240 (Hydantoinase/oxoprolinase family protein): enables, IPI with UniProtKB:Q726Y7 PMID:26873250; enables, IPI with UniProtKB:Q72A58 PMID:26873250
- phoB (Phosphate regulon transcriptional regulatory protein PhoB): enables, IPI with UniProtKB:Q72D85 PMID:26873250
- DVU_0493 (DUF1844 domain-containing protein): enables, IPI with UniProtKB:Q729A3 PMID:26873250; enables, IPI with UniProtKB:Q72EP4 PMID:26873250
- pspA (Phage shock protein A): enables, IPI with UniProtKB:Q726W7 PMID:26873250
- leuD (3-isopropylmalate dehydratase small subunit): enables, IPI with UniProtKB:Q726X4 PMID:26873250; enables, IPI with UniProtKB:Q726X4 PMID:27099342
- DVU_1974 (FAD/NAD(P)-binding domain-containing protein): enables, IPI with UniProtKB:Q72AS2 PMID:26873250
- DVU_2250 (AMP-binding protein): enables, IPI with UniProtKB:Q729U7 PMID:26873250; enables, IPI with UniProtKB:Q729U7 PMID:27099342
- DVU_0266 (Uncharacterized protein): enables, IPI with UniProtKB:Q72FF0 PMID:26873250; enables, IPI with UniProtKB:Q72FF0 PMID:27099342
- DVU_0843 (Enolpyruvate transferase domain-containing protein): enables, IPI with UniProtKB:Q72DQ7 PMID:26873250
- DVU_0412 (Potassium uptake protein TrkA, putative): enables, IPI with UniProtKB:Q72E47 PMID:26873250
- DVU_0554 (NAD-dependent epimerase/dehydratase domain-containing protein): enables, IPI with UniProtKB:Q72ER3 PMID:26873250
- DVU_0410 (Uncharacterized protein): enables, IPI with UniProtKB:Q729N0 PMID:26873250
- DVU_2938 (Homocysteine biosynthesis enzyme sulfur-incorporation domain-containing protein): enables, IPI with UniProtKB:Q72AR1 PMID:26873250; enables, IPI with UniProtKB:Q72AR1 PMID:27099342
- DVU_2472 (Glycoside hydrolase family 57 N-terminal domain-containing protein): enables, IPI with UniProtKB:Q729E0 PMID:26873250
- DVU_1940 (FAD dependent oxidoreductase domain-containing protein): enables, IPI with UniProtKB:Q72AQ3 PMID:26873250; enables, IPI with UniProtKB:Q72AQ3 PMID:27099342
- carA (Carbamoyl phosphate synthase small chain): enables, IPI with UniProtKB:Q72FQ1 PMID:26873250; enables, IPI with UniProtKB:Q72FQ1 PMID:27099342
- pheS (Phenylalanine--tRNA ligase alpha subunit): enables, IPI with UniProtKB:Q728S0 PMID:26873250; enables, IPI with UniProtKB:Q728S0 PMID:27099342
- aroA (3-phosphoshikimate 1-carboxyvinyltransferase): enables, IPI with UniProtKB:Q726A1 PMID:26873250
- DVU_1980 (Uncharacterized protein): enables, IPI with UniProtKB:Q72DA8 PMID:26873250
- acpP (Acyl carrier protein): enables, IPI with UniProtKB:Q72CS9 PMID:26873250
- rpoA (DNA-directed RNA polymerase subunit alpha): enables, IPI with UniProtKB:Q727C7 PMID:26873250; enables, IPI with UniProtKB:Q727C7 PMID:27099342
- DVU_2139 (Histone deacetylase domain-containing protein): enables, IPI with UniProtKB:Q729V7 PMID:26873250
- qrcB (Menaquinone reductase, molybdopterin-binding-like subunit): enables, IPI with UniProtKB:Q72E85 PMID:26873250
- bfr (Bacterioferritin): enables, IPI with UniProtKB:Q72BF0 PMID:26873250
- DVU_2251 (HTH cro/C1-type domain-containing protein): enables, IPI with UniProtKB:Q729U8 PMID:26873250; enables, IPI with UniProtKB:Q729U8 PMID:27099342
- DVU_2259 (Probable transcriptional regulatory protein DVU_2259): enables, IPI with UniProtKB:Q72BM5 PMID:26873250
- DVU_1022 (ABC transporter domain-containing protein): enables, IPI with UniProtKB:Q72DA8 PMID:26873250
- DVU_2459 (Uncharacterized protein): enables, IPI with UniProtKB:Q728Z2 PMID:26873250; enables, IPI with UniProtKB:Q728Z2 PMID:27099342
- thiE-1 (Thiamine-phosphate synthase): enables, IPI with UniProtKB:Q72D36 PMID:26873250
- DVU_0664 (Cysteine desulfurase): enables, IPI with UniProtKB:Q729C4 PMID:26873250; enables, IPI with UniProtKB:Q72EB3 PMID:26873250; enables, IPI with UniProtKB:Q72G08 PMID:26873250
- fdrA (succinate dehydrogenase): enables, IPI with UniProtKB:Q726C8 PMID:26873250; enables, IPI with UniProtKB:Q726C8 PMID:27099342
- DVU_0501 (Uncharacterized protein): enables, IPI with UniProtKB:Q72EV8 PMID:26873250
- DVU_1875 (DafA protein): enables, IPI with UniProtKB:Q72AW4 PMID:26873250; enables, IPI with UniProtKB:Q72AW4 PMID:27099342
- DVU_0172 (4Fe-4S ferredoxin-type domain-containing protein): enables, IPI with UniProtKB:Q72FP0 PMID:26873250; enables, IPI with UniProtKB:Q72FP0 PMID:27099342
- DVU_1822 (Glutamine amidotransferase type-2 domain-containing protein): enables, IPI with UniProtKB:Q72B16 PMID:26873250; enables, IPI with UniProtKB:Q72B18 PMID:26873250; enables, IPI with UniProtKB:Q72B16 PMID:27099342
- thiG (Thiazole synthase): enables, IPI with UniProtKB:Q72AA4 PMID:26873250; enables, IPI with UniProtKB:Q72AA4 PMID:27099342
- DVU_0687 (Aldehyde ferredoxin oxidoreductase N-terminal domain-containing protein): enables, IPI with UniProtKB:Q72E92 PMID:26873250
- trmD (tRNA (guanine-N(1)-)-methyltransferase): enables, IPI with UniProtKB:Q72FB7 PMID:26873250
- DVU_1692 (Pancreas/duodenum homeobox protein 1): enables, IPI with UniProtKB:Q72B90 PMID:26873250
- DVU_2838 (HD/PDEase domain-containing protein): enables, IPI with UniProtKB:Q727L6 PMID:26873250
- dsvC (Sulfite reductase, dissimilatory-type subunit gamma): enables, IPI with UniProtKB:P45574 PMID:26873250; enables, IPI with UniProtKB:Q72CN2 PMID:26873250; enables, IPI with UniProtKB:P45574 PMID:27099342
- gcvPA (Probable glycine dehydrogenase (decarboxylating) subunit 1): enables, IPI with UniProtKB:Q72C60 PMID:26873250; enables, IPI with UniProtKB:Q72C60 PMID:27099342
- DVU_2400 (4Fe-4S ferredoxin-type domain-containing protein): enables, IPI with UniProtKB:Q729F0 PMID:26873250; enables, IPI with UniProtKB:Q729F2 PMID:26873250; enables, IPI with UniProtKB:Q729F0 PMID:27099342
- fliW (Flagellar assembly factor FliW): enables, IPI with UniProtKB:Q729A8 PMID:26873250
- hysB (cytochrome-c3 hydrogenase): enables, IPI with UniProtKB:Q72AS3 PMID:20026074; enables, IPI with UniProtKB:Q3V891 PMID:26873250; enables, IPI with UniProtKB:Q72AS3 PMID:27099342
- DVU_2399 (FAD-binding FR-type domain-containing protein): enables, IPI with UniProtKB:Q729F1 PMID:26873250; enables, IPI with UniProtKB:Q729F3 PMID:26873250; enables, IPI with UniProtKB:Q729F1 PMID:27099342
- DVUA0106 (Type III secretion target, YopN family): enables, IPI with UniProtKB:Q72WH8 PMID:26873250
- gcvPB (glycine dehydrogenase (aminomethyl-transferring)): enables, IPI with UniProtKB:Q72C59 PMID:26873250; enables, IPI with UniProtKB:Q72C59 PMID:27099342
- DVU_1613 (FAD/NAD(P)-binding domain-containing protein): enables, IPI with UniProtKB:Q72BM1 PMID:26873250
- DVU_1088 (Agmatinase): enables, IPI with UniProtKB:Q72D43 PMID:26873250; enables, IPI with UniProtKB:Q72D43 PMID:27099342
- porB (Pyruvate ferredoxin oxidoreductase, beta subunit): enables, IPI with UniProtKB:Q72BR5 PMID:26873250; enables, IPI with UniProtKB:Q72BR5 PMID:27099342
- DVU_1919 (Hydrogenase maturation protease): enables, IPI with UniProtKB:Q72AL8 PMID:26873250
- dsvA (Sulfite reductase, dissimilatory-type subunit alpha): enables, IPI with UniProtKB:P45573 PMID:26873250; enables, IPI with UniProtKB:P45575 PMID:26873250; enables, IPI with UniProtKB:P45573 PMID:27099342
- DVU_0682 (HTH cro/C1-type domain-containing protein): enables, IPI with UniProtKB:Q726Y3 PMID:26873250
- DVU_0428 (ABM domain-containing protein): enables, IPI with UniProtKB:Q72EX7 PMID:26873250
- DVU_2014 (Flavodoxin-like domain-containing protein): enables, IPI with UniProtKB:Q72B90 PMID:26873250
- thiH (Biotin and thiamin synthesis-associated domain-containing protein): enables, IPI with UniProtKB:Q72AA3 PMID:26873250; enables, IPI with UniProtKB:Q72AA3 PMID:27099342
- DVU_1465 (Spore protein YkvP/CgeB glycosyl transferase-like domain-containing protein): enables, IPI with UniProtKB:Q72F07 PMID:26873250
- cobB-1 (Cobyrinate a,c-diamide synthase): enables, IPI with UniProtKB:Q72DB7 PMID:26873250
- ribE (Riboflavin synthase): enables, IPI with UniProtKB:P61940 PMID:26873250
- truA (tRNA pseudouridine synthase A): enables, IPI with UniProtKB:Q72FQ1 PMID:26873250
- DVU_2995 (Glycosyl transferase, group 1 family protein): enables, IPI with UniProtKB:Q726W7 PMID:26873250
- DVU_3348 (Thiamine pyrophosphate enzyme TPP-binding domain-containing protein): enables, IPI with UniProtKB:Q725S5 PMID:26873250; enables, IPI with UniProtKB:Q725S7 PMID:26873250; enables, IPI with UniProtKB:Q725S5 PMID:27099342
- DVU_0297 (DUF4911 domain-containing protein): enables, IPI with UniProtKB:Q72DU3 PMID:26873250
- DVU_3272 (TPR domain protein): enables, IPI with UniProtKB:Q72EV5 PMID:26873250
- DVU_0264 (4Fe-4S ferredoxin-type domain-containing protein): enables, IPI with UniProtKB:Q72FE8 PMID:26873250; enables, IPI with UniProtKB:Q72FE8 PMID:27099342
- DVU_1448 (DUF342 domain-containing protein): enables, IPI with UniProtKB:Q725K1 PMID:26873250
- ispH (4-hydroxy-3-methylbut-2-enyl diphosphate reductase): enables, IPI with UniProtKB:Q72EB4 PMID:26873250
- pyrD (Dihydroorotate dehydrogenase): enables, IPI with UniProtKB:Q725W0 PMID:26873250; enables, IPI with UniProtKB:Q725W0 PMID:27099342
- eno (Enolase): enables, IPI with UniProtKB:Q72FR2 PMID:26873250
- DVU_1746 (Cytosine-specific methyltransferase): enables, IPI with UniProtKB:Q72AI0 PMID:26873250; enables, IPI with UniProtKB:Q72BE4 PMID:26873250
- DVU_1821 (Glutamate synthase alpha subunit C-terminal domain-containing protein): enables, IPI with UniProtKB:Q72B16 PMID:26873250; enables, IPI with UniProtKB:Q72B17 PMID:26873250; enables, IPI with UniProtKB:Q72B16 PMID:27099342
- DVU_0411 (Heptosyltransferase family protein): enables, IPI with UniProtKB:Q72C19 PMID:26873250
- rho (Transcription termination factor Rho): enables, IPI with UniProtKB:Q72AU7 PMID:26873250
- DVU_3172 (CheA signal transduction histidine kinase): enables, IPI with UniProtKB:Q72C36 PMID:26873250
- DVU_2772 (Nickel insertion protein): enables, IPI with UniProtKB:Q729B5 PMID:26873250
- DVU_0151 (Sigma-54 factor interaction domain-containing protein): enables, IPI with UniProtKB:Q72F92 PMID:26873250
- nadE (Glutamine-dependent NAD(+) synthetase): enables, IPI with UniProtKB:P62035 PMID:26873250
- DVU_1864 (DNA-binding protein HU, beta subunit, putative): enables, IPI with UniProtKB:Q72F19 PMID:26873250
- hypC (Hydrogenase assembly chaperone hypC/hupF): enables, IPI with UniProtKB:Q72F89 PMID:26873250; enables, IPI with UniProtKB:Q72F89 PMID:27099342
- DVU_1686 (Replication-associated recombination protein A): enables, IPI with UniProtKB:Q72C87 PMID:26873250
- DVU_2765 (Metallo-beta-lactamase domain-containing protein): enables, IPI with UniProtKB:Q727H0 PMID:26873250
- DVU_1472 (endopeptidase La): enables, IPI with UniProtKB:Q72AS3 PMID:26873250
- ade (Adenine deaminase): enables, IPI with UniProtKB:Q72EZ0 PMID:26873250
- DVU_0506 (DHH family protein): enables, IPI with UniProtKB:Q729L4 PMID:26873250; enables, IPI with UniProtKB:Q72EM3 PMID:26873250
- iseH (Isethionate sulfite-lyase activating enzyme): enables, IPI with UniProtKB:Q728C6 PMID:26873250
- DVU_1612 (ACT domain-containing protein): enables, IPI with UniProtKB:Q72AR5 PMID:26873250
- DVU_2481 (4Fe-4S ferredoxin-type domain-containing protein): enables, IPI with UniProtKB:Q728X0 PMID:26873250
- DVU_0431 (NADH:ubiquinone oxidoreductase 30kDa subunit domain-containing protein): enables, IPI with UniProtKB:Q72EY8 PMID:26873250
- cheV-1 (Chemotaxis protein CheV): enables, IPI with UniProtKB:Q72AX1 PMID:26873250
- frdB (succinate dehydrogenase): enables, IPI with UniProtKB:Q726C9 PMID:26873250; enables, IPI with UniProtKB:Q726C9 PMID:27099342
- DVU_2947 (ATP-cone domain-containing protein): enables, IPI with UniProtKB:Q726S3 PMID:26873250; enables, IPI with UniProtKB:Q72EX0 PMID:26873250
- DVU_0849 (4Fe-4S ferredoxin-type domain-containing protein): enables, IPI with UniProtKB:Q72DS8 PMID:26873250; enables, IPI with UniProtKB:Q72DT1 PMID:26873250; enables, IPI with UniProtKB:Q72DS8 PMID:27099342
- mqnE (Aminodeoxyfutalosine synthase): enables, IPI with UniProtKB:Q727U7 PMID:26873250; enables, IPI with UniProtKB:Q727U7 PMID:27099342
- DVU_0595 (Uncharacterized protein): enables, IPI with UniProtKB:Q72BU5 PMID:26873250
- DVU_1950 (Pyruvate/ketoisovalerate oxidoreductase catalytic domain-containing protein): enables, IPI with UniProtKB:Q72AP1 PMID:26873250; enables, IPI with UniProtKB:Q72AP1 PMID:27099342
- qrcC (Menaquinone reductase, iron-sulfur cluster-binding subunit): enables, IPI with UniProtKB:Q72E84 PMID:26873250
- ribH (6,7-dimethyl-8-ribityllumazine synthase): enables, IPI with UniProtKB:Q72CT3 PMID:26873250
- DVU_1939 (FAD-dependent oxidoreductase 2 FAD-binding domain-containing protein): enables, IPI with UniProtKB:Q72AQ2 PMID:26873250; enables, IPI with UniProtKB:Q72AQ2 PMID:27099342
- DVU_0665 (Nitrogen fixation protein NifU): enables, IPI with UniProtKB:Q72EB4 PMID:26873250; enables, IPI with UniProtKB:Q72EB4 PMID:27099342
- DVU_1021 (SUF system FeS cluster assembly SufBD core domain-containing protein): enables, IPI with UniProtKB:Q72AL2 PMID:26873250; enables, IPI with UniProtKB:Q72DA7 PMID:26873250
- DVU_0686 (4Fe-4S ferredoxin-type domain-containing protein): enables, IPI with UniProtKB:Q72E91 PMID:26873250
- DVU_0460 (2-amino-3,7-dideoxy-D-threo-hept-6-ulosonate synthase): enables, IPI with UniProtKB:Q72ER8 PMID:26873250
- fdnG-1 (4Fe-4S Mo/W bis-MGD-type domain-containing protein): enables, IPI with UniProtKB:Q72EN7 PMID:26873250
- glyA (Serine hydroxymethyltransferase): enables, IPI with UniProtKB:Q726V4 PMID:26873250
- DVU_2839 (Antitoxin SocA-like Panacea domain-containing protein): enables, IPI with UniProtKB:Q727L7 PMID:26873250
- DVU_2885 (Alcohol dehydrogenase, iron-containing): enables, IPI with UniProtKB:Q727T9 PMID:26873250
- DVU_2411 (EF-hand domain-containing protein): enables, IPI with UniProtKB:Q728Y0 PMID:26873250
- DVU_0946 (Sigma-54 dependent transcriptional regulator/response regulator): enables, IPI with UniProtKB:Q72DQ3 PMID:26873250
- DVUA0111 (Type III secretion system protein, IpaC family, putative): enables, IPI with UniProtKB:Q72WI3 PMID:26873250
- DVU_0173 (4Fe-4S Mo/W bis-MGD-type domain-containing protein): enables, IPI with UniProtKB:Q72FP1 PMID:26873250; enables, IPI with UniProtKB:Q72FP1 PMID:27099342
- DVU_3033 (4Fe-4S ferredoxin-type domain-containing protein): enables, IPI with UniProtKB:Q726S4 PMID:26873250; enables, IPI with UniProtKB:Q727A8 PMID:26873250; enables, IPI with UniProtKB:Q726S4 PMID:27099342
- DVU_2436 (5'-deoxynucleotidase): enables, IPI with UniProtKB:Q727T2 PMID:26873250
- ilvN-1 (Acetolactate synthase small subunit): enables, IPI with UniProtKB:Q72EF1 PMID:26873250; enables, IPI with UniProtKB:Q72EF1 PMID:27099342
- carB (Carbamoyl phosphate synthase large chain): enables, IPI with UniProtKB:Q726J4 PMID:26873250; enables, IPI with UniProtKB:Q72DL8 PMID:26873250; enables, IPI with UniProtKB:Q726J4 PMID:27099342
- pyrB (Aspartate carbamoyltransferase catalytic subunit): enables, IPI with UniProtKB:Q727F3 PMID:26873250; enables, IPI with UniProtKB:Q727F3 PMID:27099342
- pyrK (FAD-binding FR-type domain-containing protein): enables, IPI with UniProtKB:Q725V9 PMID:26873250; enables, IPI with UniProtKB:Q725V9 PMID:27099342
- gap-2 (Glyceraldehyde-3-phosphate dehydrogenase): enables, IPI with UniProtKB:Q72C77 PMID:26873250
- poR (Pyruvate:ferredoxin oxidoreductase): enables, IPI with UniProtKB:Q72D85 PMID:26873250
- mqnC (Cyclic dehypoxanthine futalosine synthase): enables, IPI with UniProtKB:Q727U8 PMID:26873250; enables, IPI with UniProtKB:Q727U8 PMID:27099342
- DVU_0848 (Heterodisulfide reductase, putative): enables, IPI with UniProtKB:Q72DT0 PMID:26873250; enables, IPI with UniProtKB:Q72DT0 PMID:27099342
- hup-3 (DNA-binding protein HU): enables, IPI with UniProtKB:Q72AL0 PMID:26873250
- argH (Argininosuccinate lyase): enables, IPI with UniProtKB:Q72AA6 PMID:26873250
- DVU_1876 (J domain-containing protein): enables, IPI with UniProtKB:Q72AW5 PMID:26873250; enables, IPI with UniProtKB:Q72AW5 PMID:27099342
- trpC (indole-3-glycerol-phosphate synthase): enables, IPI with UniProtKB:Q72EJ8 PMID:26873250
- glnA (Glutamine synthetase, type I): enables, IPI with UniProtKB:Q72CB2 PMID:26873250
- ileS (Isoleucine--tRNA ligase): enables, IPI with UniProtKB:Q72BM3 PMID:26873250
- pspF (Sigma-54 factor interaction domain-containing protein): enables, IPI with UniProtKB:Q726W1 PMID:26873250; enables, IPI with UniProtKB:Q726W8 PMID:26873250
- rnj (Ribonuclease J): enables, IPI with UniProtKB:Q72DI3 PMID:26873250; enables, IPI with UniProtKB:Q72E08 PMID:26873250
- DVU_0872 (Glycosyltransferase 2-like domain-containing protein): enables, IPI with UniProtKB:Q72DT6 PMID:26873250
- DVU_2427 (Uncharacterized protein): enables, IPI with UniProtKB:Q72EB4 PMID:26873250
- DVU_3004 (Radical SAM core domain-containing protein): enables, IPI with UniProtKB:Q72DE6 PMID:26873250
- argB (Acetylglutamate kinase): enables, IPI with UniProtKB:Q72C62 PMID:26873250
- atpG (ATP synthase gamma chain): enables, IPI with UniProtKB:Q72E02 PMID:26873250; enables, IPI with UniProtKB:Q72E02 PMID:27099342
- DVU_1087 (GAK system CofD-like protein): enables, IPI with UniProtKB:Q72D42 PMID:26873250; enables, IPI with UniProtKB:Q72D42 PMID:27099342
- DVU_1251 (Uncharacterized protein): enables, IPI with UniProtKB:P45573 PMID:26873250
- DVU_2398 (Rubrerythrin diiron-binding domain-containing protein): enables, IPI with UniProtKB:Q729F2 PMID:26873250; enables, IPI with UniProtKB:Q729F2 PMID:27099342
- DVU_1931 (4Fe-4S ferredoxin-type domain-containing protein): enables, IPI with UniProtKB:Q727B7 PMID:26873250; enables, IPI with UniProtKB:Q727B7 PMID:27099342
- DVU_0968 (ABC transporter domain-containing protein): enables, IPI with UniProtKB:Q72DG2 PMID:26873250
- valS (Valine--tRNA ligase): enables, IPI with UniProtKB:Q72F06 PMID:26873250
- DVU_2336 (PDZ domain-containing protein): enables, IPI with UniProtKB:Q72ER3 PMID:26873250
- DVU_0864 (Gcp-like domain-containing protein): enables, IPI with UniProtKB:Q72B00 PMID:26873250; enables, IPI with UniProtKB:Q72B00 PMID:27099342
- DVU_0525 (HTH marR-type domain-containing protein): enables, IPI with UniProtKB:Q72ES6 PMID:26873250
- DVU_3032 (LUD domain-containing protein): enables, IPI with UniProtKB:Q726S3 PMID:26873250; enables, IPI with UniProtKB:Q726S3 PMID:27099342
- htpG (Chaperone protein HtpG): enables, IPI with UniProtKB:Q728L5 PMID:26873250; enables, IPI with UniProtKB:Q72BU5 PMID:26873250
- DVU_1422 (OmpA-like domain-containing protein): enables, IPI with UniProtKB:Q72C18 PMID:26873250
- DVU_2224 (Biotin attachment protein): enables, IPI with UniProtKB:Q729X1 PMID:26873250
- DVU_2677 (histidine kinase): enables, IPI with UniProtKB:Q727N0 PMID:26873250
- moaA (GTP 3',8-cyclase): enables, IPI with UniProtKB:Q72EV0 PMID:26873250
- DVU_1614 (4Fe-4S ferredoxin-type domain-containing protein): enables, IPI with UniProtKB:Q72BM2 PMID:26873250
- DVU_0851 (Uncharacterized protein): enables, IPI with UniProtKB:Q72DT0 PMID:26873250; enables, IPI with UniProtKB:Q72DT0 PMID:27099342
- DVU_2444 (Flagellin): enables, IPI with UniProtKB:Q72EP7 PMID:26873250
- hypD (Hydrogenase expression/formation protein HypD): enables, IPI with UniProtKB:Q72AR8 PMID:26873250; enables, IPI with UniProtKB:Q72AR8 PMID:27099342
- fdnG-2 (4Fe-4S Mo/W bis-MGD-type domain-containing protein): enables, IPI with UniProtKB:Q728X1 PMID:26873250
- gmd (GDP-mannose 4,6-dehydratase): enables, IPI with UniProtKB:Q727A8 PMID:26873250
- DVU_3002 (Conserved domain protein): enables, IPI with UniProtKB:Q72CT0 PMID:26873250
- DVU_0983 (BFN domain-containing protein): enables, IPI with UniProtKB:Q726V2 PMID:26873250
- hisF (Imidazole glycerol phosphate synthase subunit HisF): enables, IPI with UniProtKB:P61779 PMID:26873250; enables, IPI with UniProtKB:P61779 PMID:27099342
- DVU_2291 (NADH-quinone oxidoreductase subunit D domain-containing protein): enables, IPI with UniProtKB:Q729Q9 PMID:26873250; enables, IPI with UniProtKB:Q729Q9 PMID:27099342
- DVU_2903 (HD domain-containing protein): enables, IPI with UniProtKB:Q728D4 PMID:26873250
- dsvB (Sulfite reductase, dissimilatory-type subunit beta): enables, IPI with UniProtKB:P45574 PMID:26873250; enables, IPI with UniProtKB:P45574 PMID:27099342
- DVU_3206 (Phosphoribosylaminoimidazolecarboxamide formyltransferase, putative): enables, IPI with UniProtKB:Q725M8 PMID:26873250
- DVU_1407 (Radical SAM core domain-containing protein): enables, IPI with UniProtKB:Q72A53 PMID:26873250
- DVU_3241 (tRNA(Ile)-lysidine/2-thiocytidine synthase N-terminal domain-containing protein): enables, IPI with UniProtKB:Q726E7 PMID:26873250
- DVU_2290 (NADH:ubiquinone oxidoreductase 30kDa subunit domain-containing protein): enables, IPI with UniProtKB:Q729Q8 PMID:26873250; enables, IPI with UniProtKB:Q729Q8 PMID:27099342
- rpoB (DNA-directed RNA polymerase subunit beta): enables, IPI with UniProtKB:Q727C6 PMID:26873250; enables, IPI with UniProtKB:Q72CF4 PMID:26873250; enables, IPI with UniProtKB:Q727C6 PMID:27099342
- glpX (Fructose-1,6-bisphosphatase): enables, IPI with UniProtKB:Q728G0 PMID:26873250; enables, IPI with UniProtKB:Q72EI3 PMID:26873250
- DVU_0967 (Putative glutamine transport system permease protein GlnP): enables, IPI with UniProtKB:Q72DG1 PMID:26873250
- khpA (RNA-binding protein KhpA): enables, IPI with UniProtKB:Q726Q1 PMID:26873250
- DVU_1869 (Methyl-accepting chemotaxis protein): enables, IPI with UniProtKB:Q72G07 PMID:26873250
- metK (S-adenosylmethionine synthase): enables, IPI with UniProtKB:Q72ES6 PMID:26873250
- DVU_3347 (Pyruvate/ketoisovalerate oxidoreductase catalytic domain-containing protein): enables, IPI with UniProtKB:Q725S5 PMID:26873250; enables, IPI with UniProtKB:Q725S6 PMID:26873250; enables, IPI with UniProtKB:Q725S5 PMID:27099342
- DVU_0068 (GTPase): enables, IPI with UniProtKB:Q725I1 PMID:26873250
- DVU_1823 (glutamate synthase (NADPH)): enables, IPI with UniProtKB:Q72B17 PMID:26873250; enables, IPI with UniProtKB:Q72B18 PMID:26873250; enables, IPI with UniProtKB:Q72B17 PMID:27099342
- DVU_0540 (histidine kinase): enables, IPI with UniProtKB:Q72EJ1 PMID:26873250
- DVU_2669 (Conserved domain protein): enables, IPI with UniProtKB:Q727F2 PMID:26873250
- DVU_1371 (phosphoglycolate phosphatase): enables, IPI with UniProtKB:Q725N2 PMID:26873250
- DVU_1012 (VWFA domain-containing protein): enables, IPI with UniProtKB:Q72F13 PMID:26873250
- DVU_1652 (HIT domain-containing protein): enables, IPI with UniProtKB:Q72DA0 PMID:26873250
- acsA (Acetyl-coenzyme A synthetase): enables, IPI with UniProtKB:Q729V7 PMID:26873250
- trpB-2 (Tryptophan synthase beta chain): enables, IPI with UniProtKB:Q72EU7 PMID:26873250; enables, IPI with UniProtKB:Q72EU7 PMID:27099342
- DVU_2460 (Uncharacterized protein): enables, IPI with UniProtKB:Q728Z3 PMID:26873250; enables, IPI with UniProtKB:Q728Z3 PMID:27099342
- atpA (ATP synthase subunit alpha): enables, IPI with UniProtKB:Q72E03 PMID:26873250; enables, IPI with UniProtKB:Q72E03 PMID:27099342
- DVU_2588 (DNA-binding response regulator): enables, IPI with UniProtKB:Q728G0 PMID:26873250
- DVU_3055 (Ribonuclease G): enables, IPI with UniProtKB:Q72DU1 PMID:26873250
- rhlE (ATP-dependent RNA helicase RhlE): enables, IPI with UniProtKB:Q72B43 PMID:26873250
- DVU_1441 (Flagellin): enables, IPI with UniProtKB:Q9H756 PMID:38172943
- pyrC (Dihydroorotase): enables, IPI with UniProtKB:Q727F4 PMID:26873250; enables, IPI with UniProtKB:Q727F4 PMID:27099342
- rpoC (DNA-directed RNA polymerase subunit beta'): enables, IPI with UniProtKB:Q727C7 PMID:26873250; enables, IPI with UniProtKB:Q727C7 PMID:27099342
- DVU_3349 (Pyruvate flavodoxin/ferredoxin oxidoreductase, thiamine diP-binding domain protein): enables, IPI with UniProtKB:Q725S6 PMID:26873250; enables, IPI with UniProtKB:Q725S7 PMID:26873250; enables, IPI with UniProtKB:Q725S6 PMID:27099342
- leuC (3-isopropylmalate dehydratase large subunit): enables, IPI with UniProtKB:Q726X3 PMID:26873250; enables, IPI with UniProtKB:Q726X3 PMID:27099342
- DVU_1827 (Peptidase M20 dimerisation domain-containing protein): enables, IPI with UniProtKB:Q72AT3 PMID:26873250
- ptB (Phosphate acetyl/butaryl transferase domain-containing protein): enables, IPI with UniProtKB:Q72EF2 PMID:26873250; enables, IPI with UniProtKB:Q72EF2 PMID:27099342
- DVU_0430 (NADH-quinone oxidoreductase subunit D domain-containing protein): enables, IPI with UniProtKB:Q72EY7 PMID:26873250
- DVU_2320 (3-octaprenyl-4-hydroxybenzoate carboxy-lyase family protein): enables, IPI with UniProtKB:Q72F08 PMID:26873250
- DVU_2226 (biotin carboxylase): enables, IPI with UniProtKB:Q729X3 PMID:26873250

sirohydrochlorin cobaltochelatase activity (molecular function, GO:0016852)
- cbiKp: enables, IDA PMID:18457416
- cbiKc (Sirohydrochlorin cobaltochelatase CbiKC): enables, IDA PMID:18457416

sirohydrochlorin ferrochelatase activity (molecular function, GO:0051266)
- cbiKp: enables, IDA PMID:18457416
- cbiKc: enables, IDA PMID:18457416

urea binding (molecular function, GO:0033219)
- DVU_1160: enables, IDA PMID:19865084

urea channel activity (molecular function, GO:0015265)
- DVU_1160: enables, IDA PMID:19865084

cobalamin biosynthetic process (biological process, GO:0009236)
- cbiKc: involved in, TAS PMID:18457416

glycerol metabolic process (biological process, GO:0006071)
- glpK: involved in, ISS

molybdenum incorporation into iron-sulfur cluster (biological process, GO:0018291)
- fdnG-3: involved in, IDA PMID:21498650

protein homotrimerization (biological process, GO:0070207)
- DVU_1160: involved in, IDA PMID:19865084

protein tetramerization (biological process, GO:0051262)
- cbiKp: involved in, IDA PMID:18457416

urea transmembrane transport (biological process, GO:0071918)
- DVU_1160: involved in, IDA PMID:19865084

cytoplasm (cellular component, GO:0005737)
- hcp (Hydroxylamine reductase): located in, EXP PMID:1318832
- cbiKc: located in, TAS PMID:18457416

formate dehydrogenase complex (cellular component, GO:0009326)
- DVU_2811 (Formate dehydrogenase 2 subunit beta (cytochrome c-553)): part of, IDA PMID:8566699
- fdnG-3: part of, IDA PMID:8566699
- DVU_2809 (Cytochrome c3): part of, IDA PMID:8566699

periplasmic space (cellular component, GO:0042597)
- DVU_2811: located in, IDA PMID:8566699
- cbiKp: located in, TAS PMID:18457416
- fdnG-3: located in, IDA PMID:8566699
- DVU_2809: located in, IDA PMID:8566699

plasma membrane (cellular component, GO:0005886)
- nrfA: located in, EXP PMID:22519292; located in, EXP PMID:16754983; located in, EXP PMID:11004582
- DVU_1160: located in, IDA PMID:19865084
- DVU_0624 (Cytochrome c nitrite reductase subunit NrfH): located in, EXP PMID:11004582; located in, EXP PMID:22519292; located in, EXP PMID:17139260
- zupT (Zinc transporter ZupT): located in, EXP PMID:34101092
